Organism: Mus musculus
Source: Gene Ontology annotations
Aspect: cellular component
Evidence codes: IBA biological aspect of ancestor; IEA electronic annotation; ISO sequence orthology

Genes annotated directly (2):
- Slc17a9 (solute carrier family 17, member 9): is active in, IEA; ISO
- Vamp8 (vesicle-associated membrane protein 8): is active in, IBA | located in, ISO

GO term: mucin granule
A secretory granule that contains mucin.
Identifier: GO:0098594
Parent terms: is a secretory granule
